# Precocious Puberty

Organism: Homo sapiens
Source: Enrichr library DisGeNET
Set type: genes associated with a disease
Resource: https://www.disgenet.org

Genes (67):
- ACACA (acetyl-CoA carboxylase alpha)
- ACKR3 (atypical chemokine receptor 3)
- ADRA1A (adrenoceptor alpha 1A)
- ADRA2B (adrenoceptor alpha 2B)
- AGPAT2 (1-acylglycerol-3-phosphate O-acyltransferase 2)
- APC2 (APC regulator of Wnt signaling pathway 2)
- AR (androgen receptor)
- BEST1 (bestrophin 1)
- BMS1 (BMS1 ribosome biogenesis factor)
- BRS3 (bombesin receptor subtype 3)
- BSCL2 (BSCL2 lipid droplet biogenesis associated, seipin)
- C1QL1 (complement C1q like 1)
- CAV1 (caveolin 1)
- CD44 (CD44 molecule (IN blood group))
- COASY (Coenzyme A synthase)
- COL1A1 (collagen type I alpha 1 chain)
- CPLX1 (complexin 1)
- CREBRF (CREB3 regulatory factor)
- CRH (corticotropin releasing hormone)
- CTBP1 (C-terminal binding protein 1)
- CXCR6 (C-X-C motif chemokine receptor 6)
- CYP19A1 (cytochrome P450 family 19 subfamily A member 1)
- CYP21A2 (cytochrome P450 family 21 subfamily A member 2)
- DHCR7 (7-dehydrocholesterol reductase)
- DMD (dystrophin)
- EDNRA (endothelin receptor type A)
- ESR1 (estrogen receptor 1)
- FGFRL1 (fibroblast growth factor receptor like 1)
- FOS (Fos proto-oncogene, AP-1 transcription factor subunit)
- GH1 (growth hormone 1)
- GLI3 (GLI family zinc finger 3)
- GNAS (GNAS complex locus)
- GNRH1 (gonadotropin releasing hormone 1)
- GPR42 (G protein-coupled receptor 42)
- HYMAI (hydatidiform mole associated and imprinted)
- IGF1 (insulin like growth factor 1)
- IGFALS (insulin like growth factor binding protein acid labile subunit)
- INSR (insulin receptor)
- IQSEC2 (IQ motif and Sec7 domain ArfGEF 2)
- KISS1 (KiSS-1 metastasis suppressor)
- KISS1R (KISS1 receptor)
- LETM1 (leucine zipper and EF-hand containing transmembrane protein 1)
- LHB (luteinizing hormone subunit beta)
- LHCGR (luteinizing hormone/choriogonadotropin receptor)
- LIN28B (lin-28 RNA binding posttranscriptional regulator B)
- LMNA (lamin A/C)
- LPAR2 (lysophosphatidic acid receptor 2)
- MKRN3 (makorin ring finger protein 3)
- NPY (neuropeptide Y)
- NR0B1 (nuclear receptor subfamily 0 group B member 1)
- NR4A2 (nuclear receptor subfamily 4 group A member 2)
- NSD1 (nuclear receptor binding SET domain protein 1)
- NSD2 (nuclear receptor binding SET domain protein 2)
- PCNT (pericentrin)
- PLAGL1 (PLAG1 like zinc finger 1)
- POMC (proopiomelanocortin)
- PPARG (peroxisome proliferator activated receptor gamma)
- PROKR2 (prokineticin receptor 2)
- PTGS2 (prostaglandin-endoperoxide synthase 2)
- RAB23 (RAB23, member RAS oncogene family)
- SETD2 (SET domain containing 2, histone lysine methyltransferase)
- SSTR4 (somatostatin receptor 4)
- TGFA (transforming growth factor alpha)
- TRPC6 (transient receptor potential cation channel subfamily C member 6)
- TSC1 (TSC complex subunit 1)
- TSC2 (TSC complex subunit 2)
- ZBTB7A (zinc finger and BTB domain containing 7A)
